# ATF3

Organism: Homo sapiens
Source: miEAA, NPInter mature

microRNAs (28):
hsa-miR-1224-3p, hsa-miR-127-3p, hsa-miR-1299, hsa-miR-130a-3p, hsa-miR-135b-5p, hsa-miR-155-3p, hsa-miR-224-3p, hsa-miR-296-3p, hsa-miR-29b-1-5p, hsa-miR-301a-3p, hsa-miR-301b-3p, hsa-miR-331-3p, hsa-miR-33a-3p, hsa-miR-340-5p, hsa-miR-378a-3p, hsa-miR-378b, hsa-miR-378c, hsa-miR-422a, hsa-miR-4295, hsa-miR-4317, hsa-miR-488-3p, hsa-miR-516b-3p, hsa-miR-541-3p, hsa-miR-590-3p, hsa-miR-654-3p,
hsa-miR-6835-3p, hsa-miR-7-2-3p, hsa-miR-941
